Organism: Drosophila melanogaster
Source: TFLink, small- and large-scale evidence

Targets (1):
- so (sine oculis)

Transcription factor: side (sidestep)
